# postsynaptic cytosol

Organism: Sus scrofa
Source: Gene Ontology annotations
Aspect: cellular component
Evidence codes: IEA electronic annotation

The region of the cytosol consisting of all cytosol that is part of the postsynapse.

Genes annotated directly: is active in, IEA (13):
- FBXO45 (F-box protein 45)
- FUS (FUS RNA binding protein)
- GNAQ (G protein subunit alpha q)
- HTT (huntingtin)
- KIF5B (kinesin family member 5B)
- NEDD4 (NEDD4 E3 ubiquitin protein ligase)
- PIAS1 (protein inhibitor of activated STAT 1)
- PIAS3 (protein inhibitor of activated STAT 3)
- PLCB3 (phospholipase C beta 3)
- SENP1 (SUMO specific peptidase 1)
- SENP5 (SUMO specific peptidase 5)
- SENP7 (SUMO specific peptidase 7)
- SUMO3 (small ubiquitin like modifier 3)

Identifier: GO:0099524
Parent terms: is a cytosol; part of postsynapse
